Organism: Saccharomyces cerevisiae S288C
Source: Saccharomyces Genome Database phenotype annotations

Genes whose perturbation gives this phenotype (24):
- APL6 (AP-3 complex subunit beta): null, classical genetics, clear reduction in polyP levels due to mislocalization of Vtc5p PMID:34544285
- VTC2 (vacuolar transporter chaperone): null, classical genetics, polyphosphate overplus (phosphate starvation followed by hig, slight reduction PMID:11102525
- PHO89 (Pho89p): null, classical genetics PMID:17804816; null, classical genetics, intracellular acid soluble polyP PMID:36592238
- VMA22 (Vma22p): null, classical genetics, nearly a complete depletion of inorganic polyphosphate PMID:40291979
- PHO85 (cyclin-dependent serine/threonine-protein kinase PHO85): null, classical genetics, nearly a complete depletion of inorganic polyphosphate PMID:40291979
- ECM14 (putative metallocarboxypeptidase): null, classical genetics, nearly a complete depletion of inorganic polyphosphate PMID:40291979
- APL5 (Apl5p): null, classical genetics, clear reduction in polyP levels due to mislocalization of Vtc5p PMID:34544285
- PHM7 (Phm7p): null, classical genetics PMID:36592238
- VTC1 (Vtc1p): null, classical genetics PMID:19390046; null, classical genetics, significant reduction in cellular PolyP content PMID:37066886; reduction of function, classical genetics, significant reduction in cellular PolyP content PMID:37066886; 1 more
- PHO4 (phosphate-sensing transcription factor PHO4): null, classical genetics, polyphosphate overplus (phosphate starvation followed by hig PMID:11102525
- PHO87 (SPX domain-containing inorganic phosphate transporter): null, classical genetics PMID:17804816; null, classical genetics, intracellular acid soluble polyP PMID:36592238
- VPH2 (Vph2p): null, classical genetics, nearly a complete depletion of inorganic polyphosphate PMID:40291979
- VMA2 (H(+)-transporting V1 sector ATPase subunit B): null, classical genetics, active growth phase after phosphate starvation, inorganic polyphosphate content decreased three fold PMID:21073428; null, classical genetics, stationary phase, inorganic polyphosphate content decreased five fold, and polyphosphate chain length is reduced PMID:21073428; null, classical genetics PMID:23371743; 1 more
- PHM6 (Phm6p): null, classical genetics PMID:36592238
- VTC4 (Vtc4p): null, classical genetics, levels of acid-soluble and acid-insoluble polyphosphate reduced to 10% and 20% that observed in wt c PMID:34070801; null, classical genetics, significant reduction in cellular PolyP content PMID:37066886; reduction of function, classical genetics, significant reduction in cellular PolyP content; similar results with other triphosphate coordinatio PMID:37066886; 5 more
- VTC5 (Vtc5p): null, classical genetics, polyphosphate content is reduced to 20% relative to wt PMID:27587415
- APS3 (Aps3p): null, classical genetics, clear reduction in polyP levels due to mislocalization of Vtc5p PMID:34544285
- KCS1 (inositol polyphosphate kinase KCS1): null, classical genetics, nearly a complete depletion of inorganic polyphosphate PMID:40291979
- VMA3 (H(+)-transporting V0 sector ATPase subunit c): null, classical genetics, nearly a complete depletion of inorganic polyphosphate PMID:40291979
- APM3 (Apm3p): null, classical genetics, clear reduction in polyP levels due to mislocalization of Vtc5p PMID:34544285
- VMA5 (H(+)-transporting V1 sector ATPase subunit C): null, classical genetics, nearly a complete depletion of inorganic polyphosphate PMID:40291979
- PHO84 (phosphate transporter PHO84): null, classical genetics, polyphosphate overplus (phosphate starvation followed by hig, large reduction compared to wildtype PMID:11102525; null, classical genetics PMID:17804816; null, classical genetics, intracellular acid soluble polyP PMID:36592238
- RNY1 (ribonuclease T2): null, classical genetics, phosphate rich, measurable reduction in PolyPi in the null mutant cells after initiating exponential growth in phosp PMID:42786977
- VTC3 (vacuolar transporter chaperone): null, classical genetics, polyphosphate overplus (phosphate starvation followed by hig, significant reduction in polyphosphate levels (14% of wildtype) PMID:11102525; reduction of function, classical genetics PMID:27080106

Phenotype: chemical compound accumulation: decreased (polyphosphate)
Parent terms: is a chemical compound accumulation: decreased
